Gene list: Chromomycosis
Species: Homo sapiens
Database: Enrichr library Rare Diseases AutoRIF ARCHS4 Predictions
Set type: genes associated with a disease
Resource: https://amp.pharm.mssm.edu/geneshot/

Genes (200):
ABTB1, ACSL1, ADA2, ADAM8, ADCY7, ADGRE2, ADGRE5, ADORA2A, AIF1, ALOX5, AMPD3, AOAH, AP5B1, APBB1IP, APOBR, AQP9, ARAP1, ARHGAP25, ARHGAP27, ARHGAP30, ARHGAP4, ARHGAP45, ARHGAP9, ARPC1B, ARRB2,
BCL3, C3AR1, C5AR1, CASP4, CCR1, CCR5, CD14, CD300LB, CD4, CD53, CD68, CFP, CLEC4E, CORO1A, CSF1R, CSF2RB, CSK, CTSS, CTSZ, CYBA, CYBB, CYTH1, CYTH4, DHX58, DOCK2,
DOK3, DPEP2, EFHD2, EHD1, ELF4, EMILIN2, EVI2B, FCER1G, FCGRT, FERMT3, FGR, FMNL1, FPR1, GBP2, GLIPR2, GMIP, GPR84, GPSM3, GRK2, GRN, HCK, HCLS1, HK3, HLA-A, HLA-B,
HLA-DRB1, HLA-E, ICAM3, IFI30, IFNGR2, IGSF6, IL10RA, IL17RA, IL6R, IRF1, IRF5, IRF9, ITGAM, ITGAX, LAPTM5, LCP1, LCP2, LGALS9, LILRA6, LILRB1, LILRB2, LILRB3, LILRB4, LITAF, LRRC25,
LSP1, LYN, MAN2B1, MGAT1, MOB3C, MPEG1, MX2, MYD88, MYO1F, MYO1G, MYO9B, NADK, NCF1, NCF1B, NCF1C, NCF2, NCF4, NCKAP1L, NFAM1, NFKB2, NINJ1, NOD2, NPL, OGFR, OSCAR,
PARP10, PARVG, PIK3AP1, PIK3CD, PIK3R5, PILRA, PLBD1, PLCB2, PLEK, PLEKHO1, PLEKHO2, PPM1M, PPP1R18, PRKCD, PSAP, PSTPIP1, PTAFR, PTPN6, PTPRE, RAC2, RASSF5, RELB, RHOG, RIN3, RNF149,
RNF19B, RPS6KA1, SAMHD1, SASH3, SBNO2, SECTM1, SELPLG, SH3BP1, SHKBP1, SIGLEC1, SIGLEC14, SIGLEC5, SIGLEC9, SIPA1, SIRPA, SIRPB1, SLC15A3, SLC43A2, SMAP2, SPI1, SQOR, STAT5A, STAT6, STK40, STX11,
STXBP2, TAP1, TBXAS1, TCIRG1, TGFB1, THEMIS2, TLR2, TLR4, TLR8, TNFAIP2, TNFRSF14, TNFRSF1B, TNFSF13, TNIP1, TOM1, TRAF1, TYMP, TYROBP, UNC13D, UNC93B1, VASP, VAV1, VSIR, WAS, WIPF1
